GO term: steroid hormone receptor signaling pathway
Species: Sus scrofa
Database: Gene Ontology annotations
Description: The series of molecular signals mediated by a steroid hormone binding to a receptor.
Identifier: GO:0043401
Synonyms: steroid hormone mediated signalling; steroid hormone-mediated signaling pathway
Parent terms: is a hormone-mediated signaling pathway; part of cellular response to steroid hormone stimulus
Child terms with annotated genes: nuclear receptor-mediated steroid hormone signaling pathway (46)
Aspect: biological process
Evidence codes: IBA biological aspect of ancestor; IEA electronic annotation

Genes annotated directly (1):
- ABHD2 (abhydrolase domain containing 2, acylglycerol lipase): involved in, IBA; IEA

Genes annotated directly: involved in, IEA (5):
GPER1 OR51E2 ZDHHC7 ESR1 PGR

Further genes annotated to more specific terms (40):
- AR (androgen receptor)
- C1orf116
- CALCOCO1 (calcium binding and coiled-coil domain 1)
- DAXX (death domain associated protein)
- ESR2 (estrogen receptor 2)
- ESRRA (estrogen related receptor alpha)
- ESRRB (estrogen related receptor beta)
- ESRRG (estrogen related receptor gamma)
- KDM3A (lysine demethylase 3A)
- KDM4C (lysine demethylase 4C)
- LOC102166523 (RWD domain-containing protein 1-like)
- MED1 (mediator complex subunit 1)
- NCOA1 (nuclear receptor coactivator 1)
- NEDD4 (NEDD4 E3 ubiquitin protein ligase)
- NKX3-1 (NK3 homeobox 1)
- NR2E3 (nuclear receptor subfamily 2 group E member 3)
- NR3C1 (nuclear receptor subfamily 3 group C member 1)
- NR3C2 (nuclear receptor subfamily 3 group C member 2)
- PADI2 (peptidyl arginine deiminase 2)
- PAQR7 (progestin and adipoQ receptor family member 7)
- PAQR8 (progestin and adipoQ receptor family member 8)
- PDE3A (phosphodiesterase 3A)
- PHB1 (prohibitin 1)
- POU4F2 (POU class 4 homeobox 2)
- PPARA (peroxisome proliferator activated receptor alpha)
- PPARGC1B (PPARG coactivator 1 beta)
- RHOA (ras homolog family member A)
- RWDD1 (RWD domain containing 1)
- RXRA (retinoid X receptor alpha)
- RXRB (retinoid X receptor beta)
- RXRG (retinoid X receptor gamma)
- SAFB (scaffold attachment factor B)
- SCGB2A2 (secretoglobin family 2A member 2)
- SRC (SRC proto-oncogene, non-receptor tyrosine kinase)
- TMF1 (TATA element modulatory factor 1)
- TRIP4 (thyroid hormone receptor interactor 4)
- UBE3A (ubiquitin protein ligase E3A)
- UBR5 (ubiquitin protein ligase E3 component n-recognin 5)
- YWHAH (tyrosine 3-monooxygenase/tryptophan 5-monooxygenase activation protein eta)
- ZMIZ1 (zinc finger MIZ-type containing 1)
